Organism: Homo sapiens
Source: miEAA, miRBase Seed family mature

microRNAs (1):
hsa-miR-3924

microRNA set: UAUGUAU
